Organism: Homo sapiens
Source: ChIP-Atlas target genes
Method: ChIP-seq peaks within 5 kb of the transcription start site, averaged over public experiments; at most 1,000 genes are listed

Genes ranked by mean peak score (19):
- FRG2C (FSHD region gene 2 family member C)
- FRG2 (FSHD region gene 2)
- DUX4 (double homeobox 4)
- USP17L5 (ubiquitin specific peptidase 17 like family member 5)
- USP17L30 (ubiquitin specific peptidase 17 like family member 30)
- USP17L29 (ubiquitin specific peptidase 17 like family member 29)
- USP17L28 (ubiquitin specific peptidase 17 like family member 28)
- USP17L27 (ubiquitin specific peptidase 17 like family member 27)
- USP17L26 (ubiquitin specific peptidase 17 like family member 26)
- USP17L25 (ubiquitin specific peptidase 17 like family member 25)
- USP17L24 (ubiquitin specific peptidase 17 like family member 24)
- USP17L22 (ubiquitin specific peptidase 17 like family member 22)
- USP17L20 (ubiquitin specific peptidase 17 like family member 20)
- CCDC200 (coiled-coil domain containing 200)
- USP17L21 (ubiquitin specific peptidase 17 like family member 21)
- USP17L18 (ubiquitin specific peptidase 17 like family member 18)
- USP17L12 (ubiquitin specific peptidase 17 like family member 12)
- USP17L11 (ubiquitin specific peptidase 17 like family member 11)
- USP17L15 (ubiquitin specific peptidase 17 like family member 15)

Factor: PTBP3 (polypyrimidine tract binding protein 3)
